Organism: Homo sapiens
Source: Harmonizome dataset CCLE Cell Line Gene CNV Profiles
Set type: cell line
Association: gene-cell line associations by copy number variation of gene across cell lines
Measurement: copy number variation by microarray

High copy number (968):
POP4, LOC100505835, SLPI, VSTM2B, URI1, UQCRFS1, LINC00906, C19orf12, LOC284395, PLEKHF1, ZNF536, UBE2V1, PEDS1, PEDS1-UBE2V1, GOLGA2P9, LINC01270, SOWAHC, SEPTIN10, LIMS1, MIR645, RIPOR3, SEMG1, SEMG2, PI3, STK4,
WFDC5, KCNS1, WFDC12, FBXO15, TIMM21, C18orf63, PTGR3, TSHZ1, CCNE1, DIPK1C, GCC2, CYB5A, SNAI1, ZNF99, ZNF492, CBLN2, CEBPB, TUBGCP6, SELENOO, CAD, MAPRE3, ATRAID, TMEM214, AGBL5, CGREF1,
OST4, PREB, ABHD1, PRR30, TCF23, SLC5A6, KHK, EMILIN1, MPV17, SLC30A3, TRIM54, DNAJC5G, UCN, PTPN1, FSBP, ENAH, RAD54B, CCDC138, RANBP2, EDAR, SH3RF3-AS1, MIR4266, MIR4265, CNDP1, ZNF407-AS1,
CNDP2, CARD10, MFNG, CDC42EP1, LGALS2, ZNF407, LOC100505817, NETO1, MIR3127, CNNM4, ANKRD23, CNNM3, ANKRD39, SEMA4C, LMAN2L, FER1L5, NEURL3, KANSL3, ARID5A, POU3F3, LINC01114, LINC01102, LOC100287010, MRPS9, PANX2,
TRABD, GTF3C2, GTF3C2-AS1, EIF2B4, GGA1, SH3RF3, WFDC8, EPPIN-WFDC6, SPINT3, EPPIN, WFDC6, WFDC11, WFDC9, WFDC10A, NEURL2, SPATA25, ZSWIM1, WFDC3, DNTTIP1, UBE2C, ZSWIM3, WFDC13, WFDC10B, PCIF1, CTSA,
PLTP, ACOT8, TNNC2, SNX21, WDR12, WFDC2, FAM178B, PANTR1, MROH8, NMS, CHST10, LONRF2, CREG2, RFX8, SNX17, PPM1G, ZNF513, FTH1P3, CNTN4, OPN5, ADGRF4, TNFRSF21, ADGRF1, SYS1-DBNDD2, SLC35H1,
CDH22, ELMO2, ZNF663P, MKRN7P, ZNF334, OCSTAMP, DBNDD2, SYS1, TP53TG5, PIGT, MMP9, SLC13A3, CD40, SLC2A10, TP53RK, SNORD89, CNOT11, MIR5696, RNF149, SPINT4, CD2AP, MATN4, RBPJL, SDC4, STK4-DT,
TOMM34, YWHAB, PABPC1L, RIMS4, KCNK15, CCN5, PDCL3, LOC339568, TLDC2, FAHD2B, SAMHD1, MAFB, GPR45, TGFBRAP1, SACK1D, PPP1R16B, IL33R, SRC, ACTR1B, ZAP70, C2orf92, IL1R2, IL1R1, IL36R, COA5,
UNC50, CNGA3, MGAT4A, INPP4A, DHX35, TEAD4, MLC1, MOV10L1, ZBED4, SLC25A27, PLA2G7, TDRD6, ENPP4, ANKRD66, SLC67A2, TMEM182, SLC9A2, PTCHD4, ADGRF2P, ZNF335, MEP1A, TXNDC9, AFF3, RBL1, MRPL30,
C2orf15, LIPT1, MITD1, TSGA10, R3HDML, SNAI2, CDKN1A, MIR3925, SRSF3, SLC12A5, SLC9A4, IL18RAP, MIR4772, SLC32A1, ACTR5, IL18R1, COX5B, JPH2, OSER1-DT, OSER1, LOC100287792, RPN2, GHRH, MANBAL, LINC00489,
BLCAP, NNAT, TMEM131, RPL31, MAP4K4, VWA3B, CRACDL, BRD1, LOC90834, IL17REL, RCAN2, ENPP5, CYP39A1, CLIC5, ADA, MIR3646, PKIG, HNF4A, TTPAL, SERINC3, EMILIN3, LPIN3, PLCG1, MIR3616, GDAP1L1,
FITM2, RAB44, ARHGAP40, NCOA5, VSTM2L, ADIG, KIAA1755, ADGRF5, TTI1, BPI, LBP, RPRD1B, TGM2, PPIL1, C6orf89, CPNE5, LINC01260, EIF5B, REV1, CTNNBL1, CRELD2, PIM3, DSN1, LYG1, LYG2,
MTCL2, RUNX2, CHL1, TWIST2, FLJ43879, CDC50CP, TBC1D8, CCDC167, CMTR1, TBC1D22B, PIM1, MDGA1, MIR4462, TOP1, RAB5IF, TGIF2, SLA2, TGIF2-RAB5IF, MYL9, GTPBP2, NDRG3, PI16, MTCH1, CHD6, LINC03040,
LINC01512, VEGFA, LOC400655, ST18, NPAS2, SNORA71B, SNORA60, SNORA71C, SNORA71A, SNHG17, SNORA71E, SNORA71D, SNHG11, HSP90AB1, DRC5, MIR4647, TMEM151B, SLC35B2, NFKBIE, MRPL14, TMEM63B, CAPN11, ALG12, TRH, IKZF3,
GRB7, MIEN1, MIR4728, TOMM70, MIR3921, MIR4440, RNF8, COL6A5, MAD2L1BP, PGAP3, FGD2, MRPS18A, RSPH9, MIR586, PTPRZ1, AASS, PSMA8, RALGAPB, SLC29A1, MIR4642, AARS2, SPATS1, TRPV5, KEL, SOFU1,
EPHB6, TRPV6, FAM86HP, NIT2, AQP4-AS1, TBC1D23, POLH, TOX2, HDAC4, TMEM217, CMSS1, ZNRD2-DT, FAM89B, ZNRD2, FILIP1L, ITPRID1, TCAF1, AAR2, CUL1, TAF4B, CDC5L, AQP4, ZHX3, CHST9, LOC154761,
ALG1L2, KCNK7, EHBP1L1, EPB41L1, NORAD, WNT16, PCAT18, SCAND1, EZH2, ABCC10, CRIP3, ZNF318, TTBK1, SLC22A7, XPO5, YIPF3, POLR1C, TJAP1, DLK2, LRRC73, AKT3, GLO1, SAYSD1, KCNK5, GLP1R,
KCNK16, KCNK17, IDH3A, SH2D7, LOC91450, CNBD2, CIB2, LOC645752, KCTD1, CUL7, PTCRA, KLHDC3, CNPY3, PPP2R5D, MRPL2, PEX6, MEA1, GNMT, RRP36, ZFAND3, LOC100131047, DNAH8, SIRPA, PDYN, BTBD9,
LOC100131496, DLGAP4, PDIA4, CPED1, ERBB2, FAM3C, STK35, C7orf33, VIRMA, SIRPG, LOC100289473, ZNF467, KRABD3, SSPOP, LTBP3, KLF17, DMAP1, ERI3, CDH2, LRRC3B, SCYL1, MALAT1, SRF, CUL9, DNPH1,
TBC1D2B, TGM6, SNRPB, SNORD119, TGM3, PARD6B, ACSBG1, LINC01433, PRNP, ADRA1D, DEFB129, MARCO, EN1, DEFB132, SLC4A11, ITPA, TRIB3, ZCCHC3, SOX12, SPATA2, ZNF786, PRND, PRNT, ZNF425, ZNF398,
RNF114, DBI, C1QL2, C2orf76, STEAP3, DEFB128, ZNF746, ZNF777, ZNF783, ZNF282, ZNF212, LOC155060, DEFB126, DEFB127, TMEM239, CPXM1, C20orf141, PCED1A, EBF4, VPS16, PTPRA, FLRT3, ZNF767P, SNORD12, SNORD12C,
ZFAS1, SNORD12B, DDX27, ZNFX1, STAU1, LRFN2, LINC00951, TDRG1, ADCY10P1, UNC5CL, NFYA, TREML1, APOBEC2, TSPO2, OARD1, TMEM185B, EPB41L5, LINC00494, NRSN2, SLC23A2, RASSF2, SUPT3H, LINC01101, INHBB, RALB,
ZNF343, TFCP2L1, MIR1292, SNORD110, SNORD57, SNORA51, SNORD56, NOP56, SNORD86, IDH3B, SIRPD, CTHRC1, PTK7, FZD6, COL6A4P2, TMC2, TMEM230, PCNA-AS1, PCNA, SLC25A32, CSE1L, LOC643406, LINC00658, SLC9A8, CENPB,
CDC25B, SPEF1, SMOX, LINC00654, ADAM33, GFRA4, MIR103A2, MIR103B2, ATRN, SIGLEC1, DNAAF9, AP5S1, ZNF516, CCDC24, B4GALT2, ATP6V0B, IPO13, DPH2, ARTN, ANXA2, NAA20, RIN2, KLC4, LOC339298, DDRGK1,
LZTS3, FASTKD5, AVP, UBOX5-AS1, UBOX5, OXT, GUSBP4, MRPS26, GNRH2, TCF15, CSNK2A1, SRXN1, SLC52A3, TBC1D20, SCP2D1-AS1, CDK12, SCP2D1, LINC00652, LOC100270804, RBCK1, ATP6V0E2, ATP6V0E2-AS1, EYA2, TMEM37, MAVS,
SCTR, TMEM67, LOC100288748, LINC02906, NDUFAF5, CIBAR1, RBM12B-AS1, RBM12B, CDH17, GEM, LOC100130264, ZNF862, C20orf202, TMEM74B, RNU4ATAC, CLASP1, PDP1, MIR378D2, KIF6, TREM2, FKBP1A, FKBP1A-SDCBP2, SDCBP2-AS1, SDCBP2, SNPH,
NSFL1C, SIRPB2, DCAF13, PLEKHF2, LOC100500773, GDF6, SLC6A9, CFAP221, TMEM177, ZMYND8, BAALC-AS1, MIR3151, BAALC-AS2, CIBAR1-DT, PROKR2, PANK2, NCOA3, ADISSP, LINC00851, MIR3192, DZANK1, PTPN4, POLR3F, RBBP9, HSPA12B,
MACROD2-AS1, PSMF1, SEC23B, SMIM26, DTD1, TRIQK, FAM110A, RNF24, ANGPT4, RPL7L1, PEX39, CRNKL1, SLEAR, GPCPD1, OVOL2, MGME1, KAT14, SNORD17, SNX5, PET117, BMP2, ESF1, SEL1L2, INTS8, BTBD3,
CHGB, LRRN4, TRMT6, FERMT1, ATP6V1C1, CRLS1, MCM8, PHF20, SHLD1, KCNB1, PREX1, GLI2, SLC24A3, DAAM2, MOCS1, FOXP4, TSPYL5, TREML2, MIR4641, TREML3P, RAD21L1, NDUFAF6, TP53INP1, PTGIS, MIR3150B,
MIR3150A, LINC01298, CCNE2, NCR2, NEUROD2, TREML5P, TREML4, TREM1, HAO1, TMX4, BAALC, SMIM21, CDS2, HLA-DQA1, FLJ46284, MIR548F4, MIR875, MIR599, BICRAL, ATP6V0CP3, TBCC, SCRT2, C20orf96, COX6C, RGS22,
BANF2, ISM1, ISM1-AS1, ESRP1, SPTLC3, PRPH2, AP2S1, SNAR-E, JAG1, ANKRD36B, UBR2, MDFI, AZIN1, MIR548A3, SNAP25, MKKS, TSN, NIFK, NIFK-AS1, MTDH, TFEB, LAMP5, PGC, PRSS2, PPP1R1B,
RSPO4, KLF10, ARFGEF2, MIR5680, SULF2, RRM2B, RNF19A, SLX4IP, BFSP1, PABPC1, NACA4P, ZNF706, LOC339593, CFAP418, TASP1, MIR548AO, RPL30, SNORA72, DPY19L4, SLC1A5, STRN4, FKRP, POLR2K, FBXO43, RIDA,
KIZ, ERICH5, DEFB125, B4GALT5, ANKEF1, ST3GAL3, SNAP25-AS1, LAPTM4B, PRICKLE4, TOMM6, FRS3, KCNS2, MIR320E, PRKD2, PTDSS1, ANKRD46, UBR5, YWHAZ, MIR548D1, MIR548AA1, DSTN, CPQ, ENTPD6, RRBP1, PRSS3P2,
MIR4471, DCSTAMP, SPAG1, POP1, LRP12, MAL2, NKX2-4, MLLT10P1, SYNDIG1, PAK5, RIPK2, FOXD4L1, CCDC121, RUNX1T1, FLJ33581, ODF1, VSX1, LOC284798, ACSS1, MATN2, GGTLC1, TRERF1, SNX31, GUCA1B, MRPS10,
INSM1, PCSK2, TNFRSF11B, OTOR, MTERF3, SNRPB2, RALGAPA2, CST7, APMAP, NKX2-2, DPYS, XRN2, OTUD6B, MIR4661, ZNF133, PYGB, OSR2, GPN1, BYSL, MED20, TCAP, PNMT, USP49, STARD3, CALB1,
LINC00534, SLC26A7, CST2, CST5, TAF8, C6orf132, GUCA1A, CCND3, LGSN, SDC2, CNTN6, OSGIN2, STK3, SPATA31H1, ZNF512, FRG1BP, PAX1, NCOR1P1, VPS13B, PIP4P2, KIF16B, DECR1, C8orf88, TMEM64, RIMS2,
PSD4, CST9L, NIPAL2, CST1, NECAB1, CFAP61, LINC01432, NBN, MIR663AHG, MIR663A, ZNG1B, KRTCAP3, IFT172, NRBP1, FNDC4, GCKR, CSTL1, CST11, CST13P, PPDPFL, CST9, CST3, COLEC10, CST4, NCALD,
PAX8-AS1, BEND6, NANP, SSTR4, THBD, GZF1, NAPB, NXT1, GRHL2, IL1RN, BAG2, RAB23, FAM182B, LINC00656, CD93, ABHD12, SLC30A8, COL3A1, MIR1245A, MIR1245B, MIR3606, CST8, ZNF337, PAX8, KIAA1586,
COL21A1, LINC00692, DIRC1, LOC284788, FOXA2, LINC00261, HMGCLL1, ABRA, BMP5, NINL, ZNF451, C21orf91, MIR3129, DST, TRERNA1, OR2T29, C21orf91-OT1, ZFPM2

Low copy number (123):
- FAM170B-AS1 (FAM170B antisense RNA 1)
- TMEFF2 (transmembrane protein with EGF like and two follistatin like domains 2)
- MYBPC1 (myosin binding protein C1)
- PSG2 (pregnancy specific beta-1-glycoprotein 2)
- DPY19L2P1 (DPY19L2 pseudogene 1)
- MND1 (meiotic nuclear divisions 1)
- GOLGA8DP (golgin A8 family member D, pseudogene)
- PSG11 (pregnancy specific beta-1-glycoprotein 11)
- OR4F4 (olfactory receptor family 4 subfamily F member 4)
- PPP1R15B (protein phosphatase 1 regulatory subunit 15B)
- LOC729911
- LILRB4 (leukocyte immunoglobulin like receptor B4)
- ZNF83 (zinc finger protein 83)
- PSG5 (pregnancy specific beta-1-glycoprotein 5)
- PSG4 (pregnancy specific beta-1-glycoprotein 4)
- LOC284344 (uncharacterized LOC284344)
- LINC00184 (long independently transcribed non-coding RNA 184)
- FAM184B (family with sequence similarity 184 member B)
- OLR1 (oxidized low density lipoprotein receptor 1)
- EFNA2 (ephrin A2)
- FAM174C (family with sequence similarity 174 member C)
- GAMT (guanidinoacetate N-methyltransferase)
- DAZAP1 (DAZ associated protein 1)
- RPS15 (ribosomal protein S15)
- PCSK4 (proprotein convertase subtilisin/kexin type 4)
- ADAMTSL5 (ADAMTS like 5)
- REEP6 (receptor accessory protein 6)
- C19orf25 (chromosome 19 open reading frame 25)
- MBD3 (methyl-CpG binding domain protein 3)
- MEX3D (mex-3 RNA binding family member D)
- APC2 (APC regulator of Wnt signaling pathway 2)
- MOB3A (MOB kinase activator 3A)
- ADAT3 (adenosine deaminase tRNA specific 3)
- SCAMP4 (secretory carrier membrane protein 4)
- MKNK2 (MAPK interacting serine/threonine kinase 2)
- BTBD2 (BTB domain containing 2)
- CSNK1G2-AS1 (CSNK1G2 antisense RNA 1)
- GABRB1 (gamma-aminobutyric acid type A receptor subunit beta1)
- ALPK1 (alpha kinase 1)
- CNN2 (calponin 2)
- ARHGAP45 (Rho GTPase activating protein 45)
- ABCA7 (ATP binding cassette subfamily A member 7)
- MISP (mitotic spindle positioning)
- PALM (paralemmin)
- MIR4745 (microRNA 4745)
- AZU1 (azurocidin 1)
- GRIN3B (glutamate ionotropic receptor NMDA type subunit 3B)
- R3HDM4 (R3H domain containing 4)
- TMEM259 (transmembrane protein 259)
- WDR18 (WD repeat domain 18)
- MIR3187 (microRNA 3187)
- PTBP1 (polypyrimidine tract binding protein 1)
- PLPPR3 (phospholipid phosphatase related 3)
- POLRMT (RNA polymerase mitochondrial)
- HCN2 (hyperpolarization activated cyclic nucleotide gated potassium and sodium channel 2)
- FGF22 (fibroblast growth factor 22)
- RNF126 (ring finger protein 126)
- BSG (basigin (Ok blood group))
- CCL1 (C-C motif chemokine ligand 1)
- MIDN (midnolin)
- ATP5F1D (ATP synthase F1 subunit delta)
- CIRBP-AS1 (CIRBP antisense RNA 1)
- NDUFS7 (NADH:ubiquinone oxidoreductase core subunit S7)
- UQCR11 (ubiquinol-cytochrome c reductase, complex III subunit XI)
- PLK5 (polo like kinase 5 (inactive))
- CSNK1G2 (casein kinase 1 gamma 2)
- FMN1 (formin 1)
- POLR2E (RNA polymerase II, I and III subunit E)
- CFD (complement factor D)
- ELANE (elastase, neutrophil expressed)
- PRTN3 (proteinase 3)
- MED16 (mediator complex subunit 16)
- GZMM (granzyme M)
- CDC34 (cell division cycle 34, ubiquitin conjugating enzyme)
- TPGS1 (tubulin polyglutamylase complex subunit 1)
- CIMAP1D (CIMAP1 family member D)
- MADCAM1 (mucosal vascular addressin cell adhesion molecule 1)
- DNAH14 (dynein axonemal heavy chain 14)
- MUM1
- CIRBP (cold inducible RNA binding protein)
- ABHD17A (abhydrolase domain containing 17A, depalmitoylase)
- KLF16 (KLF transcription factor 16)
- UGT2A1 (UDP glucuronosyltransferase family 2 member A1 complex locus)
- GPX4 (glutathione peroxidase 4)
- LINC01002 (long independently transcribed non-coding RNA 1002)
- KISS1R (KISS1 receptor)
- PRSS57 (serine protease 57)
- C2CD4C (C2 calcium dependent domain containing 4C)
- BCL2 (BCL2 apoptosis regulator)
- KCTD20 (potassium channel tetramerization domain containing 20)
- CBARP (CACN subunit beta associated regulatory protein)
- NEBL (nebulette)
- LOC100288123 (uncharacterized LOC100288123)
- REXO1 (RNA exonuclease 1 homolog)
- MIR1909 (microRNA 1909)
- CFAP20DC (CFAP20 domain containing)
- TCF3 (transcription factor 3)
- ARID3A (AT-rich interaction domain 3A)
- FSTL3 (follistatin like 3)
- ZFP14 (ZFP14 zinc finger protein)
- PLPP2 (phospholipid phosphatase 2)
- OR4F17 (olfactory receptor family 4 subfamily F member 17)
- FENDRR (FOXF1 adjacent non-coding developmental regulatory RNA)
- SPMAP2 (sperm microtubule associated protein 2)
- ONECUT3 (one cut homeobox 3)
- MIER2 (MIER family member 2)
- ATP8B3 (ATPase phospholipid transporting 8B3)
- PRKCE (protein kinase C epsilon)
- STK11 (serine/threonine kinase 11)
- RIMS1 (regulating synaptic membrane exocytosis 1)
- SBNO2 (strawberry notch homolog 2)
- DBT (dihydrolipoamide branched chain transacylase E2)
- RTCA (RNA 3'-terminal phosphate cyclase)
- PGR (progesterone receptor)
- TLL1 (tolloid like 1)
- SHC2 (SHC adaptor protein 2)
- PDE1A (phosphodiesterase 1A)
- CACNA2D3 (calcium voltage-gated channel auxiliary subunit alpha2delta 3)
- OR4F5 (olfactory receptor family 4 subfamily F member 5)
- FEM1A (fem-1 homolog A)
- LAMA3 (laminin subunit alpha 3)
- BCAS3 (BCAS3 microtubule associated cell migration factor)
- LINC03103 (long independently transcribed non-coding RNA 3103)

Gene set: HCC1569
disease: primary metaplastic carcinoma (Cell Line Ontology, CLO_0003640)
